Organism: Escherichia coli K-12
Source: Gene Ontology annotations
Aspect: biological process
Evidence codes: IBA biological aspect of ancestor

Genes annotated directly (1):
- livG (branched chain amino acid/phenylalanine ABC transporter ATP binding subunit LivG): involved in, IBA

GO term: L-valine import across plasma membrane
The directed movement of L-valine from outside of a cell, across the plasma membrane and into the cytosol.
Identifier: GO:1903805
Synonyms: L-valine import into cell
Parent terms: is a amino acid import across plasma membrane; is a L-valine transmembrane transport
